microRNA set: rno04270 Vascular smooth muscle contraction
Species: Rattus norvegicus
Database: miEAA, miRWalk Pathways mature

microRNAs (5):
rno-miR-494-3p, rno-miR-338-3p, rno-miR-328a-3p, rno-miR-1-3p, rno-miR-290
